Organism: Sus scrofa
Source: Gene Ontology annotations
Aspect: molecular function
Evidence codes: IBA biological aspect of ancestor; IEA electronic annotation

Genes annotated directly (2):
- SLC35D2 (solute carrier family 35 member D2): enables, IEA
- SLC35E3 (solute carrier family 35 member E3): enables, IBA

Further genes annotated to more specific terms (13):
- Q15B89
- SLC35A1 (solute carrier family 35 member A1)
- SLC35A2 (solute carrier family 35 member A2)
- SLC35A3 (solute carrier family 35 member A3)
- SLC35A4 (solute carrier family 35 member A4)
- SLC35A5 (solute carrier family 35 member A5)
- SLC35B1 (solute carrier family 35 member B1)
- SLC35B4 (solute carrier family 35 member B4)
- SLC35C1 (solute carrier family 35 member C1)
- SLC35D1 (solute carrier family 35 member D1)
- SLC35D3 (solute carrier family 35 member D3)
- SLC35D4 (solute carrier family 35 member D4)
- SLC35G6 (solute carrier family 35 member G6)

GO term: nucleotide-sugar transmembrane transporter activity
Enables the transfer of a nucleotide-sugar from one side of a membrane to the other. A nucleotide-sugar is any nucleotide in which the distal phosphoric residue of a nucleoside 5'-diphosphate is in glycosidic linkage with a monosaccharide or monosaccharide derivative.
Identifier: GO:0005338
Parent terms: is a organophosphate ester transmembrane transporter activity; is a nucleobase-containing compound transmembrane transporter activity; is a carbohydrate derivative transmembrane transporter activity
Child terms with annotated genes: pyrimidine nucleotide-sugar transmembrane transporter activity (13); purine nucleotide-sugar transmembrane transporter activity (1)
